Compound: (S)-3-Carboxy-4-hydroxyphenylglycine
Species: Homo sapiens
Database: Probes & Drugs

Targets (9):
- MEN1 (menin 1): biochemical pActivity 4.4
- ALDH1A1 (aldehyde dehydrogenase 1 family member A1): biochemical pActivity 5.03
- TDP1 (tyrosyl-DNA phosphodiesterase 1): biochemical pActivity 4.3
- KDM4E (lysine demethylase 4E): biochemical pActivity 4.45
- HSD17B10 (hydroxysteroid 17-beta dehydrogenase 10): biochemical pActivity 4.4
- HPGD (15-hydroxyprostaglandin dehydrogenase): biochemical pActivity 4.45
- FFP: biochemical pActivity 4.38
- KMT2A (lysine methyltransferase 2A): biochemical pActivity 4.4
- GRM1 (glutamate metabotropic receptor 1): biochemical pActivity 4.4
